Phenotype: Subconjunctival hemorrhage
Species: Homo sapiens
Database: Human Phenotype Ontology gene annotations
Description: Bleeding beneath the mucous membrane that lines the inner surface of the eyelid.
Identifier: HP:0011896
Synonyms: Subconjunctival haemorrhage
Parent terms: is a Hemorrhage of the eye

Genes with this phenotype in their diseases (2):
- ARPC1B (actin related protein 2/3 complex subunit 1B): platelet abnormalities with eosinophilia and immune-mediated inflammatory disease (OMIM:617718, 1/3)
- TNXB (tenascin XB): Classical-like Ehlers-Danlos syndrome type 1 (ORPHA:230839, occasional)
